# PD148115

Organism: Homo sapiens
Source: Probes & Drugs

Targets (30):
- NPSR1 (neuropeptide S receptor 1): biochemical pActivity 5.4
- DUSP6 (dual specificity phosphatase 6): biochemical pActivity 6.62
- GALK1 (galactokinase 1): biochemical pActivity 6.22
- HSP90AB1 (heat shock protein 90 alpha family class B member 1): biochemical pActivity 6.22
- HSD17B10 (hydroxysteroid 17-beta dehydrogenase 10): biochemical pActivity 4.6
- POLB (DNA polymerase beta): biochemical pActivity 4.25
- THRB (thyroid hormone receptor beta): biochemical pActivity 5.4
- CAWG_05553: cellular pActivity 6.05
- SMN1 (survival of motor neuron 1, telomeric): biochemical pActivity 5.15
- HTT (huntingtin): biochemical pActivity 5.05
- TGR: biochemical pActivity 4.4
- MAP2K1 (mitogen-activated protein kinase kinase 1): biochemical pActivity 6.2
- MAPT (microtubule associated protein tau): biochemical pActivity 4.8
- KDM4E (lysine demethylase 4E): biochemical pActivity 4.55
- MEN1 (menin 1): biochemical pActivity 4.55
- SKA: biochemical pActivity 5.81
- RORC (RAR related orphan receptor C): biochemical pActivity 5.98
- RAF1 (Raf-1 proto-oncogene, serine/threonine kinase): biochemical pActivity 6.15
- TP53 (tumor protein p53): biochemical pActivity 5.45
- LPDC: biochemical pActivity 6.64
- ALDH1A1 (aldehyde dehydrogenase 1 family member A1): biochemical pActivity 4.4
- BLM (BLM RecQ like helicase): biochemical pActivity 5.85
- PTPN7 (protein tyrosine phosphatase non-receptor type 7): biochemical pActivity 5.05
- EGFR (epidermal growth factor receptor): biochemical pActivity 4.4
- HSP90AA1 (heat shock protein 90 alpha family class A member 1): biochemical pActivity 6.22
- L3MBTL1 (L3MBTL histone methyl-lysine binding protein 1): biochemical pActivity 6.15
- KMT2A (lysine methyltransferase 2A): biochemical pActivity 4.55
- CASP7 (caspase 7): biochemical pActivity 5.9
- PTPN22 (protein tyrosine phosphatase non-receptor type 22): biochemical pActivity 4.93
- CASP1 (caspase 1): biochemical pActivity 6.0
